microRNA set: GO0070403 nadposi binding
Species: Mus musculus
Database: miEAA, miRWalk GO mature

microRNAs (9):
mmu-miR-449a-5p, mmu-miR-195a-5p, mmu-miR-9-5p, mmu-miR-758-3p, mmu-miR-7b-5p, mmu-miR-199a-5p, mmu-miR-34a-5p, mmu-miR-93-5p, mmu-miR-15a-5p
